Organism: Sus scrofa
Source: Gene Ontology annotations
Aspect: molecular function
Evidence codes: IBA biological aspect of ancestor; IEA electronic annotation

Genes annotated directly (2):
- CARNMT1 (carnosine N-methyltransferase 1): enables, IEA
- METTL9 (methyltransferase 9, His-X-His N1(pi)-histidine): enables, IEA; IBA

GO term: protein-L-histidine N-pros-methyltransferase activity
Catalysis of the reaction: L-histidyl-[protein] + S-adenosyl-L-methionine = N(pros)-methyl-L-histidyl-[protein] + S-adenosyl-L-homocysteine.
Identifier: GO:0106370
Parent terms: is a N-methyltransferase activity; is a protein methyltransferase activity; is a S-adenosylmethionine-dependent methyltransferase activity
